# Glioblastoma

Organism: Homo sapiens
Source: Comparative Toxicogenomics Database

Marker or mechanism genes (75):
- EGFR (epidermal growth factor receptor): PMID 19204207, 23917401, 26455392
- NDRG1 (N-myc downstream regulated 1): PMID 15341671
- RUNX1 (RUNX family transcription factor 1): PMID 23582323
- MET (MET proto-oncogene, receptor tyrosine kinase): PMID 22162573
- CTNND2 (catenin delta 2): PMID 23917401
- CD9 (CD9 molecule): PMID 26573230
- BRD2 (bromodomain containing 2): PMID 27388964
- TMEM135 (transmembrane protein 135): PMID 30705370
- CXCL8 (C-X-C motif chemokine ligand 8): PMID 16356833
- NOTCH1 (notch receptor 1): PMID 21127729
- MMP2 (matrix metallopeptidase 2): PMID 16598420
- H3C2 (H3 clustered histone 2): PMID 22286216
- JAG2 (jagged canonical Notch ligand 2): PMID 21127729
- CHI3L1 (chitinase 3 like 1): PMID 21029458
- NCOR1 (nuclear receptor corepressor 1): PMID 17312396
- TRMT11 (tRNA methyltransferase 11): PMID 30705370
- EGF (epidermal growth factor): PMID 16598420
- SEPTIN14 (septin 14): PMID 23917401
- IL1B (interleukin 1 beta): PMID 16356833
- CSTB (cystatin B): PMID 22287159
- DUSP6 (dual specificity phosphatase 6): PMID 21499306
- POLK (DNA polymerase kappa): PMID 26651356
- FOSL2 (FOS like 2, AP-1 transcription factor subunit): PMID 23582323
- HNF1B (HNF1 homeobox B): PMID 39887605
- GDNF (glial cell derived neurotrophic factor): PMID 19138852
- TES (testin LIM domain protein): PMID 16909125
- FN1 (fibronectin 1): PMID 17099729
- APC (APC regulator of Wnt signaling pathway): PMID 7661930
- CTSK (cathepsin K): PMID 25356585
- CSTA (cystatin A): PMID 22287159
- NOTCH3 (notch receptor 3): PMID 21127729
- PIM1 (Pim-1 proto-oncogene, serine/threonine kinase): PMID 23724780
- MACIR (macrophage immunometabolism regulator): PMID 30705370
- RUNX3 (RUNX family transcription factor 3): PMID 16909125
- SLC22A10 (solute carrier family 22 member 10 (gene/pseudogene)): PMID 30705370
- H3-3A (H3.3 histone A): PMID 22286216, 23817572
- JAG1 (jagged canonical Notch ligand 1): PMID 21127729
- MDM4 (MDM4 regulator of p53): PMID 20472715
- GRIK2 (glutamate ionotropic receptor kainate type subunit 2): PMID 30705370
- HES1 (hes family bHLH transcription factor 1): PMID 21127729
- GSTT1 (glutathione S-transferase theta 1): PMID 16874663
- PROM1 (prominin 1): PMID 18679414, 18829568, 19718438
- CTSB (cathepsin B): PMID 22287159
- SACK1D (scaffolding CK1 anchoring protein D): PMID 35150198
- MGMT (O-6-methylguanine-DNA methyltransferase): PMID 20131314, 22162573
- DEUP1 (deuterosome assembly protein 1): PMID 30705370
- NF1 (neurofibromin 1): PMID 25119042
- HEY1 (hes related family bHLH transcription factor with YRPW motif 1): PMID 21127729
- MTOR (mechanistic target of rapamycin kinase): PMID 30705370
- LRRC59 (leucine rich repeat containing 59): PMID 30705370
- HOXD10 (homeobox D10): PMID 34737577
- TGM2 (transglutaminase 2): PMID 16170020, 17099729
- FAT1 (FAT atypical cadherin 1): PMID 23354438
- PRKN (parkin RBR E3 ubiquitin protein ligase): PMID 19946270
- SUZ12 (SUZ12 polycomb repressive complex 2 subunit): PMID 25119042
- WT1 (WT1 transcription factor): PMID 20820871
- BHLHE40 (basic helix-loop-helix family member e40): PMID 23582323
- TP53BP1 (tumor protein p53 binding protein 1): PMID 30705370
- LZTR1 (leucine zipper like post translational regulator 1): PMID 23917401
- MMP9 (matrix metallopeptidase 9): PMID 16598420
- CCNH (cyclin H): PMID 30705370
- SRRT (serrate, RNA effector molecule): PMID 30542699
- H2AX (H2A.X variant histone): PMID 26651356
- BMI1 (BMI1 proto-oncogene, polycomb ring finger): PMID 19823589
- PTK2 (protein tyrosine kinase 2): PMID 12811834
- LTBP4 (latent transforming growth factor beta binding protein 4): PMID 27270107
- NOTCH2 (notch receptor 2): PMID 21127729
- CDK6 (cyclin dependent kinase 6): PMID 20534551
- BCHE (butyrylcholinesterase): PMID 2317787
- ZBTB7A (zinc finger and BTB domain containing 7A): PMID 25875864
- MYC (MYC proto-oncogene, bHLH transcription factor): PMID 21127729
- PML (PML nuclear body scaffold): PMID 23440206
- VEGFA (vascular endothelial growth factor A): PMID 16356833
- BRD4 (bromodomain containing 4): PMID 26455392, 27388964
- HIF1A (hypoxia inducible factor 1 subunit alpha): PMID 12811834

Therapeutic target genes (5):
- IFNA2 (interferon alpha 2): PMID 18679580
- IL2 (interleukin 2): PMID 7719933
- RECK (reversion inducing cysteine rich protein with kazal motifs): PMID 20127710
- TGM2 (transglutaminase 2): PMID 16170020, 17099729
- TNFSF10 (TNF superfamily member 10): PMID 21877938

Identifier: MESH:D005909
